Organism: Bos taurus
Source: Gene Ontology annotations
Aspect: biological process
Evidence codes: IEA electronic annotation

Genes annotated directly (1):
- ABI3BP (ABI family member 3 binding protein): involved in, IEA

Further genes annotated to more specific terms (9):
ARRB2, BMP4, DHX36, GPER1, GSK3B, MEF2C, MYOCD, TGFB1, TGFB2

GO term: positive regulation of cardiocyte differentiation
Any process that activates or increases the frequency, rate or extent of cardiocyte differentiation.
Identifier: GO:1905209
Synonyms: positive regulation of cardiac cell differentiation; positive regulation of heart cell differentiation; up regulation of cardiac cell differentiation; up regulation of cardiocyte differentiation; up regulation of heart cell differentiation; up-regulation of cardiac cell differentiation
Parent terms: is a positive regulation of cell differentiation; is a positive regulation of multicellular organismal process; is a regulation of cardiocyte differentiation
Regulates: positively regulates cardiocyte differentiation
Child terms with annotated genes: positive regulation of cardioblast differentiation (2); positive regulation of cardiac vascular smooth muscle cell differentiation (1); positive regulation of cardiac muscle cell differentiation (6)
